GO term: adenylate cyclase inhibiting G protein-coupled glutamate receptor activity
Species: Canis lupus familiaris
Database: Gene Ontology annotations
Description: Combining with glutamate and transmitting the signal across the membrane by activating the alpha-subunit of an associated heterotrimeric G-protein complex to inhibit downstream adenylate cyclase activity.
Identifier: GO:0001640
Synonyms: adenylyl cyclase inhibiting metabotropic glutamate receptor activity
Parent terms: is a G protein-coupled glutamate receptor activity
Child terms with annotated genes: group II metabotropic glutamate receptor activity (2); group III metabotropic glutamate receptor activity (2)
Aspect: molecular function
Evidence codes: IBA biological aspect of ancestor; IEA electronic annotation

Genes annotated directly (1):
- GRIK3 (glutamate ionotropic receptor kainate type subunit 3): enables, IEA

Genes annotated directly: enables, IBA (4):
- GRM5 (glutamate metabotropic receptor 5)
- GRM6 (glutamate metabotropic receptor 6)
- GRM4 (glutamate metabotropic receptor 4)
- GRM1 (glutamate metabotropic receptor 1)

Further genes annotated to more specific terms (4):
GRM8, GRM2, GRM7, GRM3
